condensin complex
Rattus norvegicus, Gene Ontology annotations

A multisubunit protein complex that plays a central role in chromosome condensation in meiosis and mitosis.

Identifier: GO:0000796
Parent terms: is a protein-containing complex; part of chromosome
Aspect: cellular component
Evidence codes: IBA biological aspect of ancestor; IEA electronic annotation; ISO sequence orthology

Genes annotated directly (8):
- Ncapd2 (non-SMC condensin I complex, subunit D2): part of, IBA; IEA; ISO
- Ncapd3 (non-SMC condensin II complex, subunit D3): part of, IEA; IBA; ISO
- Ncapg (non-SMC condensin I complex, subunit G): part of, IEA; IBA; ISO
- Ncapg2 (non-SMC condensin II complex, subunit G2): part of, ISO
- Ncaph (non-SMC condensin I complex, subunit H): part of, IEA; ISO
- Ncaph2 (non-SMC condensin II complex, subunit H2): part of, IBA; ISO
- Smc2 (structural maintenance of chromosomes 2): part of, IBA; IEA; ISO
- Smc4 (structural maintenance of chromosomes 4): part of, IEA; ISO
